# abnormal Cajal body morphology

Organism: Mus musculus
Source: Mouse Genome Informatics, Mammalian Phenotype annotations of single-gene genotypes

alteration in structure, number or location of subnuclear structures involved in snRNP biogenesis and in the trafficking of snoRNPs and snRNPs

Genes whose perturbation gives this phenotype (2):
- Coil (coilin): Coil<tm1Agm>/Coil<tm1Agm> PMID:11470819
- Zpr1 (ZPR1 zinc finger): Zpr1<tm1Rjd>/Zpr1<tm1Rjd> PMID:15767679

Identifier: MP:0008888
Synonyms: abnormal coiled body morphology
Parent terms: is a abnormal cell nucleus morphology
